Kinase: FRK (fyn related Src family tyrosine kinase)
Species: Homo sapiens
Database: KEA3, PhosphoSitePlus 2021 library
Content: substrates from PhosphoSitePlus

Substrates (2):
BRCA1, PTEN
